positive regulation of axon extension
Xenopus laevis, Gene Ontology annotations

Any process that activates or increases the frequency, rate or extent of axon extension.

Identifier: GO:0045773
Synonyms: up regulation of axon extension; up-regulation of axon extension; upregulation of axon extension
Parent terms: is a positive regulation of cell growth; is a regulation of axon extension; is a positive regulation of developmental growth; is a positive regulation of axonogenesis
Regulates: positively regulates axon extension
Aspect: biological process
Evidence codes: ISS sequence or structural similarity

Genes annotated directly (2):
- cdh2.L (cadherin 2 L homeolog): acts upstream of or within, ISS
- jup.S (junction plakoglobin S homeolog): acts upstream of or within, ISS
